Dacnomys millardi: curated Gene Ontology annotations
Source: UniProt-GOA
Evidence codes: ISS sequence or structural similarity

cytochrome-c oxidase activity (molecular function, GO:0004129)
- MT-CO2 (Cytochrome c oxidase subunit 2): enables, ISS; contributes to, ISS

mitochondrial inner membrane (cellular component, GO:0005743)
- MT-CO2: located in, ISS

respiratory chain complex IV (cellular component, GO:0045277)
- MT-CO2: part of, ISS
